# tRNA-guanosine(34) queuine transglycosylase activity

Organism: Macaca mulatta
Source: Gene Ontology annotations
Aspect: molecular function
Evidence codes: IBA biological aspect of ancestor; IEA electronic annotation

Catalysis of the reaction: guanosine34 in tRNA + queuine = guanine + queuosine34 in tRNA.

Genes annotated directly (3):
- QNG1 (Q-nucleotide N-glycosylase 1): enables, IEA
- QTRT1 (queuine tRNA-ribosyltransferase catalytic subunit 1): enables, IEA; IBA
- QTRT2 (queuine tRNA-ribosyltransferase accessory subunit 2): enables, IEA

Identifier: GO:0008479
Synonyms: eTGT; queuine tRNA-ribosyltransferase; queuine(34) transfer ribonucleate ribosyltransferase; tRNA-guanosine(34) queuine transglycosylase
Parent terms: is a pentosyltransferase activity; is a catalytic activity, acting on a tRNA
